# centrosome (GO:0005813)

Organism: Caenorhabditis elegans
Source: WormEnrichr library GO Cellular Component GeneRIF Predicted zscore
Set type: genes predicted for the term from their co-expression with genes already linked to it

Genes (200):
ani-1, apr-1, ari-1.4, athp-1, B0511.12, bltp-2, brf-1, C06A1.4, C08F8.3, C27D9.1, C32D5.10, C49F5.6, C50B6.3, C50E3.5, C50F2.2, cbd-1, cdc-25.1, cdk-2, cdt-2, ced-3, cgh-1, chs-1, citk-2, clk-2, cpb-3,
cpg-1, crml-1, cye-1, cyk-4, D1044.6, deps-1, dgtr-1, dna-2, dnsn-1, dog-1, duo-1, ect-2, egg-3, egg-6, emb-5, ergo-1, F19B10.5, F23D12.2, F26G1.1, F31F6.1, F31F6.2, F31F6.3, F33E11.3, F45F2.10, F46B6.5,
F54E12.2, gla-3, gld-3, gld-4, glp-1, gon-14, gon-4, gsox-1, H04D03.2, hcp-1, hcp-2, hcp-4, him-1, hira-1, hpo-40, hrde-1, hsr-9, icp-1, ifet-1, ima-2, imb-2, imb-3, ints-2, isw-1, K09E3.7,
K12D12.5, kin-4, klp-19, lat-1, let-711, let-99, lex-1, lin-36, lotr-1, maph-1.2, mask-1, mbtr-1, mcm-2, mcm-3, mcm-7, meg-1, meg-2, meg-4, mel-28, memi-1, memi-2, memi-3, mes-1, mes-4, mex-1,
mex-5, mip-1, mip-2, mre-11, mrp-4, msh-6, mut-7, nasp-2, nefr-1, nemp-1, nmy-2, nos-1, nos-3, npp-10, npp-14, npp-21, npp-3, npp-6, npp-7, npp-8, npp-9, ntl-2.2, oops-1, orc-1, orc-4,
par-3, pgap-1, pid-5, pig-1, plk-1, pold-1, pole-1, ppm-1.D, pqn-59, puf-10, puf-11, puf-3, puf-5, pup-2, R119.1, rcor-1, rga-3, rict-1, rif-1.1, rme-2, rmh-1, rnp-8, rpn-2, rsa-2, samp-1,
sas-1, scc-1, scc-3, sep-1, set-9, sin-3, smc-3, smc-4, smc-6, snpc-4, spd-2, sqv-5, srgp-1, sumv-1, sun-1, sup-17, sur-2, T07C4.3, T19B4.5, tbc-2, tbcd-1, tim-1, tlk-1, top-2, trcs-2,
ubq-1, ubr-5, ulp-2, unc-71, usip-1, usp-48, W04A8.6, W06B4.1, wago-1, wago-4, wdr-5.3, wee-1.3, xnd-1, xpf-1, Y48G1C.8, Y53F4B.9, Y56A3A.16, Y57A10A.31, Y77E11A.7, zen-4, zif-1, ztf-20, zwl-1, zyg-12, zyg-9
